Organism: Saccharomyces cerevisiae S288C
Source: Gene Ontology annotations
Aspect: molecular function
Evidence codes: IBA biological aspect of ancestor; IDA direct assay; IEA electronic annotation; IMP mutant phenotype

Genes annotated directly (7):
- CTF18 (Ctf18p): contributes to, IMP PMID:32277910
- RFC4 (replication factor C subunit 4): contributes to, IDA PMID:12604797; IDA PMID:8995429; IBA
- RFC1 (replication factor C subunit 1): contributes to, IDA PMID:8995429 | enables, IEA
- RFC2 (replication factor C subunit 2): contributes to, IDA PMID:12604797; IDA PMID:8995429; IBA
- RFC3 (replication factor C subunit 3): contributes to, IDA PMID:12604797; IDA PMID:8995429; IBA
- RAD24 (Rad24p): contributes to, IDA PMID:12604797 | enables, IEA
- RFC5 (replication factor C subunit 5): contributes to, IDA PMID:12604797; IDA PMID:8995429; IBA

Complexes and other annotated entities (3):
- DNA replication factor C complex, RAD24 variant: enables, IDA PMID:12604797
- DNA replication factor C complex, CTF18 variant: enables, IDA (part of DNA-templated DNA replication; occurs in nucleus) PMID:40021844
- DNA replication factor C complex, RFC1 variant: enables, IDA PMID:10799539

GO term: DNA clamp loader activity
Facilitating the opening of the ring structure of the PCNA complex, or any of the related sliding clamp complexes, and their closing around the DNA duplex, driven by ATP hydrolysis.
Identifier: GO:0003689
Synonyms: DNA clamp loading ATPase activity
Parent terms: is a ATP-dependent activity, acting on DNA
